# cytidine

Organism: Homo sapiens
Source: Harmonizome dataset GeneRIF Biological Term Annotations
Set type: biological term
Association: gene-biological term associations from literature-supported statements describing functions of genes
Measurement: association by literature curation

A pyrimidine nucleoside in which cytosine is attached to ribofuranose via a beta-N(1)-glycosidic bond. (Chemical Entities of Biological Interest Ontology, CHEBI_17562)

Genes (31):
- APOBEC3H (apolipoprotein B mRNA editing enzyme catalytic subunit 3H)
- APOBEC3G (apolipoprotein B mRNA editing enzyme catalytic subunit 3G)
- MIR155 (microRNA 155)
- APOBEC3F (apolipoprotein B mRNA editing enzyme catalytic subunit 3F)
- BRCA1 (BRCA1 DNA repair associated)
- TP53 (tumor protein p53)
- APOBEC1 (apolipoprotein B mRNA editing enzyme catalytic subunit 1)
- KMT2A (lysine methyltransferase 2A)
- AICDA (activation induced cytidine deaminase)
- TOP1 (DNA topoisomerase I)
- APOBEC2 (apolipoprotein B mRNA editing enzyme catalytic subunit 2)
- TNFSF13B (TNF superfamily member 13b)
- CDA (cytidine deaminase)
- IL4 (interleukin 4)
- TCF3 (transcription factor 3)
- APOBEC3A (apolipoprotein B mRNA editing enzyme catalytic subunit 3A)
- APOBEC4 (apolipoprotein B mRNA editing enzyme catalytic polypeptide like 4)
- TRIB3 (tribbles pseudokinase 3)
- APOBEC3B (apolipoprotein B mRNA editing enzyme catalytic subunit 3B)
- MAPK14 (mitogen-activated protein kinase 14)
- MIR93 (microRNA 93)
- APOBEC3C (apolipoprotein B mRNA editing enzyme catalytic subunit 3C)
- PTPRC (protein tyrosine phosphatase receptor type C)
- ADA (adenosine deaminase)
- BCL2 (BCL2 apoptosis regulator)
- RNF126 (ring finger protein 126)
- TNFRSF13B (TNF receptor superfamily member 13B)
- DHX9 (DExH-box helicase 9)
- MYC (MYC proto-oncogene, bHLH transcription factor)
- TNFSF13 (TNF superfamily member 13)
- MT-TI (mitochondrially encoded tRNA isoleucine)
